# G protein-coupled olfactory receptor activity

Organism: Macaca mulatta
Source: Gene Ontology annotations
Aspect: molecular function
Evidence codes: IEA electronic annotation

Combining with an odorant and transmitting the signal across the membrane by activating an associated G-protein; promotes the exchange of GDP for GTP on the alpha subunit of a heterotrimeric G-protein complex.

Genes annotated directly: enables, IEA (5):
A0A1D5QVG6 LOC721403 OR1Q1 OR51E2 OR5AN1

Identifier: GO:0038022
Synonyms: G-protein coupled odorant receptor activity; G-protein coupled olfactory receptor activity; olfactory receptor activity, G-protein coupled
Parent terms: is a G protein-coupled receptor activity; is a olfactory receptor activity
